GO term: histone decrotonylase activity, NAD-dependent
Species: Rattus norvegicus
Database: Gene Ontology annotations
Description: Catalysis of the reaction: H2O + N6-(2E)-butenoyl-L-lysyl-[histone] + NAD+ = 2''-O-(2E)-but-2-enoyl-ADP-D-ribose + L-lysyl-[histone] + nicotinamide.
Identifier: GO:0160012
Synonyms: NAD-dependent histone decrotonylase activity
Parent terms: is a histone decrotonylase activity; is a NAD-dependent protein decrotonylase activity
Aspect: molecular function
Evidence codes: ISO sequence orthology; ISS sequence or structural similarity

Genes annotated directly (1):
- Sirt1 (sirtuin 1): enables, ISS; ISO
